Relations of Homo sapiens LURAP1 in curated interaction databases, through Pathway Commons

LURAP1 interacts with ABI2 (IntAct/BioGRID) [PMID 32296183]; ALMS1 (BioGRID) [PMID 33961781]; AMOT (IntAct/BioGRID) [PMID 25416956, 31515488, 32296183, 33961781]; AMOTL1 (BioGRID) [PMID 33961781]; ANKRD26 (BioGRID) [PMID 33961781]; ARRB2 (BioGRID) [PMID 33961781]; ASH1L (BioGRID) [PMID 33961781]; ASPM (BioGRID) [PMID 33961781]; ATP23 (BioGRID) [PMID 33961781]; BLOC1S6 (IntAct/BioGRID/HPRD) [PMID 16189514, 31515488]; C1orf122 (BioGRID) [PMID 33961781]; C5orf34 (BioGRID) [PMID 33961781]; CCDC112 (IntAct/BioGRID) [PMID 16189514, 33961781]; CCDC185 (IntAct/BioGRID/HPRD) [PMID 16189514]; CCDC77 (BioGRID) [PMID 33961781]; CCDC92 (BioGRID) [PMID 33961781]; CCHCR1 (BioGRID) [PMID 33961781]; CCP110 (BioGRID) [PMID 33961781]; CDC42BPA (BioGRID) [PMID 33961781]; CDC42BPB (IntAct/BioGRID) [PMID 18854160, 33961781]; CDC42BPG (BioGRID) [PMID 33961781]; CDK5RAP2 (BioGRID) [PMID 33961781]; CIBAR1 (BioGRID) [PMID 33961781]; CSNK1D (IntAct/BioGRID) [PMID 25416956]; DLG5 (BioGRID) [PMID 33961781].
LURAP1 interacts with DNAJB6 (IntAct) [PMID 32814053]; DOCK10 (IntAct/BioGRID) [PMID 16189514]; DTNB (IntAct/BioGRID) [PMID 32296183]; EDC4 (BioGRID) [PMID 33961781]; EHMT2 (HPRD) [PMID 16189514]; ELP3 (BioGRID) [PMID 33961781]; EMILIN3 (BioGRID) [PMID 33961781]; ENKD1 (IntAct) [PMID 32296183]; EPC2 (BioGRID) [PMID 33961781]; EXOC5 (BioGRID) [PMID 33961781]; EXOC6B (BioGRID) [PMID 33961781]; FAAP100 (BioGRID) [PMID 33961781]; FGFR3 (IntAct) [PMID 32814053]; FKBP15 (BioGRID) [PMID 33961781]; FNBP4 (BioGRID) [PMID 33961781]; GFPT2 (BioGRID) [PMID 33961781]; GRIN2C (IntAct) [PMID 32814053]; GSN (IntAct) [PMID 32814053]; GSTT1 (IntAct/BioGRID) [PMID 28514442]; GTPBP6 (BioGRID) [PMID 33961781]; HAUS1 (IntAct/BioGRID) [PMID 25416956, 31515488]; HAUS3 (BioGRID) [PMID 33961781]; HAUS5 (BioGRID) [PMID 33961781]; HGS (IntAct/BioGRID/HPRD) [PMID 16189514, 32296183]; HJURP (BioGRID) [PMID 33961781].
LURAP1 interacts with HMG20A (IntAct/BioGRID) [PMID 32296183]; HRAS (IntAct) [PMID 32814053]; HSBP1 (BioGRID) [PMID 33961781]; HSF2 (BioGRID) [PMID 33961781]; HUNK (IntAct) [PMID 35914814]; IDE (BioGRID) [PMID 33961781]; IFFO2 (BioGRID) [PMID 33961781]; IFT57 (BioGRID) [PMID 33961781]; IQSEC1 (BioGRID) [PMID 33961781]; KAT7 (BioGRID) [PMID 33961781]; KIF3A (BioGRID) [PMID 33961781]; KIF7 (BioGRID) [PMID 33961781]; KLF11 (IntAct) [PMID 32814053]; KRT3 (IntAct/BioGRID) [PMID 32296183]; MGA (BioGRID) [PMID 33961781]; MICU2 (BioGRID) [PMID 33961781]; MPDZ (BioGRID) [PMID 33961781]; MPHOSPH9 (BioGRID) [PMID 33961781]; MRFAP1L1 (BioGRID) [PMID 33961781]; MTO1 (BioGRID) [PMID 33961781]; MYO1D (BioGRID) [PMID 33961781]; MYO5A (BioGRID) [PMID 33961781]; MYO5C (BioGRID) [PMID 33961781]; MYO9A (BioGRID) [PMID 33961781]; NEDD4L (BioGRID) [PMID 33961781].
LURAP1 interacts with NF2 (BioGRID) [PMID 33961781]; NUF2 (BioGRID) [PMID 33961781]; OFD1 (BioGRID) [PMID 33961781]; P4HA2 (IntAct/BioGRID) [PMID 30021884]; PALS1 (BioGRID) [PMID 33961781]; PATJ (BioGRID) [PMID 33961781]; PCGF6 (BioGRID) [PMID 33961781]; PDZRN3 (BioGRID) [PMID 33961781]; PHF21A (BioGRID) [PMID 33961781]; PKN3 (BioGRID) [PMID 33961781]; PLD1 (BioGRID) [PMID 33961781]; PLD2 (BioGRID) [PMID 33961781]; PLEKHG4 (BioGRID) [PMID 33961781]; POLR3A (BioGRID) [PMID 33961781]; PPP2R5D (BioGRID) [PMID 33961781]; PRPF31 (IntAct/BioGRID) [PMID 25416956, 25910212]; RBM14 (BioGRID) [PMID 33961781]; RECQL4 (BioGRID) [PMID 33961781]; REXO5 (BioGRID) [PMID 33961781]; RNF40 (BioGRID) [PMID 33961781]; ROCK2 (BioGRID) [PMID 33961781]; RPL23 (BioGRID) [PMID 33961781]; SALL2 (BioGRID) [PMID 33961781]; SAP130 (BioGRID) [PMID 33961781]; SBF1 (BioGRID) [PMID 33961781].
LURAP1 interacts with SENP5 (BioGRID) [PMID 33961781]; SETX (BioGRID) [PMID 33961781]; SHFL (IntAct/BioGRID) [PMID 32296183]; SNAP29 (IntAct/BioGRID/HPRD) [PMID 16189514, 33961781]; SNAP47 (BioGRID) [PMID 33961781]; SNTB1 (BioGRID) [PMID 33961781]; SPAG5 (BioGRID) [PMID 33961781]; SPATS2 (BioGRID) [PMID 33961781]; SPATS2L (BioGRID) [PMID 33961781]; STXBP4 (BioGRID) [PMID 33961781]; SYDE1 (BioGRID) [PMID 33961781]; SYNPO (HPRD) [PMID 16189514]; TASOR (BioGRID) [PMID 33961781]; TBC1D2B (BioGRID) [PMID 33961781]; TCEANC (BioGRID) [PMID 16189514]; TEDC2 (BioGRID) [PMID 33961781]; TGS1 (BioGRID) [PMID 33961781]; THAP7 (IntAct/BioGRID/HPRD) [PMID 16189514, 31515488]; TIGD5 (BioGRID) [PMID 33961781]; TNIP1 (BioGRID) [PMID 33961781]; TNIP2 (BioGRID) [PMID 33961781]; TP53BP2 (BioGRID) [PMID 33961781]; TPM3 (IntAct/BioGRID) [PMID 25416956, 31515488]; TRIM24 (BioGRID) [PMID 33961781]; TRIM32 (BioGRID) [PMID 33961781].
LURAP1 interacts with TRIM37 (BioGRID) [PMID 33961781]; TSC1 (BioGRID) [PMID 33961781]; TSPYL1 (BioGRID) [PMID 33961781]; TTC3 (BioGRID) [PMID 33961781]; TXLNB (IntAct/BioGRID) [PMID 25416956, 31515488, 32296183, 33961781]; U2AF2 (IntAct/BioGRID/HPRD) [PMID 16189514]; UTRN (BioGRID) [PMID 33961781]; VPS51 (BioGRID) [PMID 33961781]; YAP1 (BioGRID) [PMID 33961781]; ZDBF2 (BioGRID) [PMID 33961781]; ZNF324 (BioGRID) [PMID 33961781]; ZNF417 (IntAct/BioGRID) [PMID 25416956]; ZNF445 (BioGRID) [PMID 33961781]; ZNF518A (BioGRID) [PMID 33961781]; ZNF821 (IntAct/BioGRID/HPRD) [PMID 16189514]; ZNF865 (BioGRID) [PMID 33961781].